nephrotoxicity
Homo sapiens, Rat Genome Database disease ontology annotations

This is toxicity that causes injury to the kidney or damages its function. It is a poisonous effect of some substances, both toxic chemicals and medications.

Identifier: DOID:9006956
Synonyms: kidney toxicity; renal toxicity
Parent terms: is a kidney disease; is a Pathologic Processes; is a Drug-Related Side Effects and Adverse Reactions
Evidence codes: IAGP association of genotype and phenotype; ISO sequence orthology

Genes annotated directly (22):
- AHR (aryl hydrocarbon receptor): ameliorates, ISO PMID:32112355
- ALOX5 (arachidonate 5-lipoxygenase): ISO PMID:28502039
- ALOX5AP (arachidonate 5-lipoxygenase activating protein): ISO PMID:28502039
- CACNA1G (calcium voltage-gated channel subunit alpha1 G): treatment, ISO PMID:37244046
- CACNA1S (calcium voltage-gated channel subunit alpha1 S): treatment, ISO PMID:37244046
- CAMK2A (calcium/calmodulin dependent protein kinase II alpha): treatment, ISO PMID:37244046
- CYP24A1 (cytochrome P450 family 24 subfamily A member 1): treatment, ISO PMID:37244046
- CYP27B1 (cytochrome P450 family 27 subfamily B member 1): treatment, ISO PMID:37244046
- GATM (glycine amidinotransferase): ISO PMID:15462098; ISO PMID:19664912
- GC (GC vitamin D binding protein): treatment, ISO PMID:37244046
- GPX3 (glutathione peroxidase 3): treatment, ISO PMID:22115772; ISO PMID:23662110; ISO PMID:27412471
- HAVCR1 (hepatitis A virus cellular receptor 1): treatment, ISO PMID:37244046
- ITPR1 (inositol 1,4,5-trisphosphate receptor type 1): treatment, ISO PMID:37244046
- LTC4S (leukotriene C4 synthase): ISO PMID:28502039
- MIR494 (microRNA 494): ISO PMID:25854542
- NOS2 (nitric oxide synthase 2): treatment, ISO PMID:37244046
- RYR1 (ryanodine receptor 1): treatment, ISO PMID:37244046
- S100A1 (S100 calcium binding protein A1): treatment, ISO PMID:37244046
- S100B (S100 calcium binding protein B): treatment, ISO PMID:37244046
- TGFB1 (transforming growth factor beta 1): treatment, ISO PMID:37244046
- TRPA1 (transient receptor potential cation channel subfamily A member 1): IAGP PMID:40780049
- VDR (vitamin D receptor): treatment, ISO PMID:37244046
